Organism: Sus scrofa
Source: Gene Ontology annotations
Aspect: molecular function
Evidence codes: IBA biological aspect of ancestor; IEA electronic annotation

Genes annotated directly (2):
- RASIP1 (Ras interacting protein 1): enables, IBA; IEA
- RADIL (Rap associating with DIL domain): enables, IBA

Genes annotated directly: enables, IEA (21):
- RRAGB (Ras related GTP binding B)
- RASA1 (RAS p21 protein activator 1)
- RRAGD (Ras related GTP binding D)
- ATG14 (autophagy related 14)
- GNB2 (G protein subunit beta 2)
- YBX1 (Y-box binding protein 1)
- MARCHF5 (membrane associated ring-CH-type finger 5)
- IARS1 (isoleucyl-tRNA synthetase 1)
- GNB3 (G protein subunit beta 3)
- GOLGA4 (golgin A4)
- PREB (prolactin regulatory element binding)
- RRAGC (Ras related GTP binding C)
- POU4F1 (POU class 4 homeobox 1)
- ARHGAP19
- BECN1 (beclin 1)
- ULK1 (unc-51 like autophagy activating kinase 1)
- STOML2 (stomatin like 2)
- BNIP3 (BCL2 interacting protein 3)
- SPTBN1 (spectrin beta, non-erythrocytic 1)
- AMBRA1 (autophagy and beclin 1 regulator 1)
- AIMP1 (aminoacyl tRNA synthetase complex interacting multifunctional protein 1)

Further genes annotated to more specific terms (207):
RIN3, DAPK3, EVI5L, EXOC8, PDE6D, AP1G1, RAB11FIP5, FMNL1, USP33, DAAM2, CYRIA, KPNB1, RCC2, ABCA1, SRGAP2, SYTL5, EXOC5, EXPH5, RALBP1, ARHGDIB, DOCK5, DIAPH1, MYRIP, LRRK2, DENND5A,
HACE1, RAP1A, RAB3GAP2, NGFR, EHBP1L1, TSC2, MYO1C, FMNL2, ROCK1, MICALL2, CDC42EP5, TBC1D20, RHOBTB3, GGA3, SRGAP1, BICD1, PLEKHG1, RANBP17, DENND1B, IPO4, XPO4, RBSN, CYFIP2, NOXA1, A0A5G2QZ07,
DOCK3, DENND5B, TNPO3, SYTL4, SIKE1, DIAPH3, USP6NL, RAB3GAP1, BICD2, KIF3B, XPO5, SOD1, WDR44, RTKN, RPH3A, A0A8W4FEZ7, TNPO2, DOCK1, MICALL1, CYFIP1, TBC1D21, CHML, PAK2, TNPO1, RABGAP1,
XPO6, RABGAP1L, A0A4X1VAJ5, XPO7, NDRG1, SGSM3, CCDC186, SGSM2, NCKAP1, MLPH, IQGAP2, RAPGEF6, SH3BP4, EPS8, DRC4, SYTL1, IFT20, UNC13D, ROCK2, DVL3, ODAD3, EXOC2, TBC1D30, RGP1, CYRIB,
RABGEF1, FMNL3, RAB11FIP1, RIMS2, FGD4, IQGAP1, RABGGTA, CDC42EP4, A0A5G2QET8, GOLGA5, FGD1, ALS2CL, GARRE1, CDC42EP1, MYO5B, PRKCH, IPO7, YIPF2, TBC1D7, PLEKHG3, EHBP1, DEPDC5, RASSF1, TRIP11, PKN2,
RANGAP1, TBC1D9B, BRK1, RPH3AL, TMEM127, EVI5, CDC42SE1, PIH1D2, RNF41, RANGRF, MAPKAP1, IPO11, CDC42EP3, DENND1A, SYTL3, GAPVD1, PKN3, RILP, DGKI, MICAL1, XPOT, RAP1GAP, MYO5A, ARHGEF16, YIPF1,
WAS, XPO1, DOCK10, NCF2, IPO8, GIT1, RAF1, RIC1, RPTOR, CIB1, RCC1, ANKFY1, RIMS4, SYTL2, IPO13, IQGAP3, NXT1, RAB11FIP2, NUTF2, CSE1L, BICDL2, RINL, RUSC2, NOX1, LSM2,
PPP6R1, CHM, PLCE1, DIAPH2, ANKRD27, GIT2, STRIP1, PLEKHG2, IPO5, CDC42EP2, MYO9B, OCRL, PKN1, RIMS3, DENND10, WHAMM, GGA1, VPS9D1, RASGRP3, GGA2, ARHGEF2, RNF152, DVL2, RGPD4, IPO9,
CDC42SE2, ARHGAP44, TNFAIP1, DAAM1, RAB11FIP3, C1H15orf62, RIMS1

GO term: GTPase binding
Binding to a GTPase, any enzyme that catalyzes the hydrolysis of GTP.
Identifier: GO:0051020
Parent terms: is a enzyme binding
Child terms with annotated genes: small GTPase binding (208)
